Organism: Homo sapiens
Source: miEAA, NPInter mature

microRNAs (34):
hsa-miR-10a-3p, hsa-miR-124-3p, hsa-miR-1244, hsa-miR-127-3p, hsa-miR-136-3p, hsa-miR-142-3p, hsa-miR-144-3p, hsa-miR-154-3p, hsa-miR-19b-1-5p, hsa-miR-19b-2-5p, hsa-miR-216a-3p, hsa-miR-221-3p, hsa-miR-222-3p, hsa-miR-223-3p, hsa-miR-224-3p, hsa-miR-3074-3p, hsa-miR-3123, hsa-miR-340-3p, hsa-miR-362-3p, hsa-miR-378a-3p, hsa-miR-378c, hsa-miR-382-3p, hsa-miR-422a, hsa-miR-4269, hsa-miR-4282,
hsa-miR-4326, hsa-miR-487a-3p, hsa-miR-500b-5p, hsa-miR-502-3p, hsa-miR-506-3p, hsa-miR-630, hsa-miR-647, hsa-miR-664a-3p, hsa-miR-762

microRNA set: PKD2L2
